MP_ABNORMAL_CIRCULATING_CCL2_LEVEL
Mus musculus, MSigDB 2026.2.Mm, Mammalian Phenotype Ontology

any anomaly in the blood of the level of CCL2 protein, a chemokine that is involved in leukocyte chemotaxis and migration

Exact source: MP:0014901

Members (9):
Asah1, Cabin1, Ccr1, Ms4a7, Selenov, Siglece, Spp1, Sting1, Tmem268
